Organism: Homo sapiens
Source: ChEA3 tissue library, urinary
Content: genes co-expressed with the factor in samples of this tissue

Co-expressed genes (300):
GIMAP6 RP11-693N9.2 PDE2A DLL4 PREX1 ACVRL1 TIE1 GRK5 MYCT1 FAM43A ARHGAP31 GIMAP8 S1PR1 PLXND1 ZNF366 FES TM6SF1 KDR CDH5 ECSCR CLEC14A GRAP CLEC1A CD93 CEACAM21
BMX RHOJ HECW2 AFAP1L1 GIMAP4 HHEX DIPK2B ROBO4 GIMAP1-GIMAP5 SH2D3C CDK17 FAM124B SHE BCL6B ICAM2 ADGRL4 BMP6 FAM78A DYSF RASIP1 TNFSF18 CASP12 CSGALNACT1 PECAM1 MFNG
DOCK4 SHROOM4 CALCRL ADAMTS18 HSPG2 ITGA5 MSMP NUAK1 TEK PALMD PEAR1 FMNL3 PCDH12 GNAI2 HHIP ARHGEF15 MAP3K3 ANGPT2 GIMAP2 EDN1 NHSL2 HTR1B HLX ADCY4 CLDN5
PRKCH GIMAP1 STAB1 ANKRD1 PDE4B CAVIN2 SEC14L1 ARRB1 TCF4 TAL1 PIK3CG FERMT3 TNFRSF10C SH2B3 PGF VWF GASK1B EXOC6 F2R EGFL7 ENG HYAL2 THBS1 ELMO1 PRR29
LAMA4 MBNL1 GNG11 ABI3 CAV1 CALHM5 ESAM MCAM LRRC70 LYL1 LYVE1 PPP1R16B RGS7BP FGF16 MCTP1 LDB2 FGD5 PALM2AKAP2 SWAP70 CNRIP1 PTPRB RAPGEF5 APLN RGS4 RPS6KA2
RASA3 ESM1 SEMA6B CD34 RGS3 PREX2 MEF2C TGFBR2 JAK1 FCHSD2 FLT4 TXNDC5 ZNF521 SRPX RASSF2 PLEKHO2 STK10 FRMD4A SOX7 CSF2RB MEOX2 CYTL1 APBB2 NOTCH4 VASH1
NRP2 ACE FLT1 RFTN1 AC073621.2 ARAP3 ADAMTS6 PALD1 PCDHGA12 ECE1 MYO5A TLN1 PXDN GAB3 LRCH1 CCN2 JAM3 TSPAN18 PTPRE MARCHF3 CARD8 FZD4 GVINP1 SOX17 EBF1
SULF2 CAPN11 EFEMP1 GRAPL GNA14 LTBP2 MSN TXLNB TSPAN11 LUZP6 GNGT2 CAVIN3 RGCC CYP2AC1P FLRT2 CCDC188 NRROS DOCK9 SNRK HERC1 LATS2 ZEB1 TRPV2 ATG4A SYT11
SSH2 MRPL49P2 CEP295NL ARHGAP25 CETP TMEM35A ARHGAP17 TMEM255B TNFSF4 DHH HBP1 GJA4 TRIML1 DOCK6 ADAMTSL1 TLR4 LMO2 ERG EXOC3L1 LRRC8C SERPINB9 ARHGDIB MYLK2 CLDN11 LAPTM5
ARHGEF7 LRRC32 ANKRD30BP3 RP11-432I13.5 PDCL FBXL7 DOCK10 GLCE ZEB2 CD40LG PMP22 YPEL2 IL16 CRIM1 BTK CAVIN1 FYN KANK3 GAB2 APOLD1 FHIP2A TRAM2 PDGFB STEAP1B MMRN2
RFX8 CD180 PHACTR2 PPM1F DCHS1 MAPRE2 CALHM4 GIMAP7 UACA TRGV9 HSPD1P16 FKBP1A ARHGAP18 DOCK2 ITPRIP GDPD5 CELF2 PRSS23 UTRN ITGA4 NMT2 NFATC2 MYO1G CPNE2 JCAD
CNTNAP3P2 RGL1 NOS3 SAMD3 PIGY EHD4 RALA SNCAIP RASAL3 SAMD14 UVRAG COL4A1 RP11-208G20.2 PTX3 PAX5 GARRE1 ZCCHC2 PARVA SYNE3 ANO2 CLEC2B IL3RA APOL3 CNPY4 HIPK1

Transcription factor: FLI1 (Fli-1 proto-oncogene, ETS transcription factor)
